Organism: Candida dubliniensis CD36
Source: Gene Ontology annotations
Aspect: cellular component
Evidence codes: IEA electronic annotation

Genes annotated directly: part of, IEA (4):
CD36_28630, CD36_50820, CD36_62490, CTA6

GO term: anaphase-promoting complex
A ubiquitin ligase complex that degrades mitotic cyclins and anaphase inhibitory protein, thereby triggering sister chromatid separation and exit from mitosis. Substrate recognition by APC occurs through degradation signals, the most common of which is termed the Dbox degradation motif, originally discovered in cyclin B.
Identifier: GO:0005680
Synonyms: anaphase promoting complex; cyclosome
Parent terms: is a nuclear ubiquitin ligase complex; is a cullin-RING ubiquitin ligase complex
